Organism: Homo sapiens
Source: Enrichr library Reactome 2022
Set type: genes taking part in a curated pathway
Resource: https://reactome.org/download-data

Genes (14):
- CREBBP (CREB binding lysine acetyltransferase)
- EP300 (EP300 lysine acetyltransferase)
- GATD3 (glutamine amidotransferase class 1 domain containing 3)
- JAG1 (jagged canonical Notch ligand 1)
- KAT2A (lysine acetyltransferase 2A)
- KAT2B (lysine acetyltransferase 2B)
- MAML1 (mastermind like transcriptional coactivator 1)
- MAML2 (mastermind like transcriptional coactivator 2)
- MAML3 (mastermind like transcriptional coactivator 3)
- MAMLD1 (mastermind like domain containing 1)
- NOTCH1 (notch receptor 1)
- RBPJ (recombination signal binding protein for immunoglobulin kappa J region)
- RUNX3 (RUNX family transcription factor 3)
- SNW1 (SNW domain containing 1)

Gene list: RUNX3 Regulates NOTCH Signaling R-HSA-8941856
